MP_ABNORMAL_CYTOTOXIC_T_CELL_CYTOLYSIS
Mus musculus, MSigDB 2026.2.Mm, Mammalian Phenotype Ontology

altered ability of cytotoxic T cells to induce pathological breakdown of target cells by the destruction of their outer membrane

Exact source: MP:0013280

Members (38):
1700016L21Rik, Batf3, Cd226, Cd3g, Cd7, Chrm1, Cimap2, Elf4, Fasl, Gzma, Gzmb, Il2, Il21r, Il6, Inpp5d, Itgal, Itgb2, Lck, Lyst, Mbtps1, Pik3cg, Pnliprp2, Pnp, Prf1, Psme2,
Ptprc, Rab27a, Rabggta, Rel, Serpinb9, Stat1, Stx11, Tap1, Tapbp, Tnfsf14, Tox, Unc13d, Xcl1
